Organism: Homo sapiens
Source: GenCC gene-disease validity submissions

Genes (2):
- TG (thyroglobulin): limited (autosomal dominant, Ambry Genetics)
- TIMM44 (translocase of inner mitochondrial membrane 44): limited (autosomal dominant, Ambry Genetics)

Disease: thyroid cancer
Identifier: MONDO:0002108
